Organism: Schizosaccharomyces pombe
Source: Gene Ontology annotations
Aspect: biological process
Evidence codes: IBA biological aspect of ancestor; IEA electronic annotation

Genes annotated directly (1):
- npc2 (phosphatidylglycerol/phosphatidylinositol transfer protein): involved in, IEA; IBA

Further genes annotated to more specific terms (9):
arv1, ltc1, ltc2, osh2, osh3, osh41, osh42, osh6, oss1

GO term: sterol transport
The directed movement of sterols into, out of or within a cell, or between cells, by means of some agent such as a transporter or pore. Sterols are steroids with one or more hydroxyl groups and a hydrocarbon side-chain in the molecule.
Identifier: GO:0015918
Parent terms: is a lipid transport; is a organic hydroxy compound transport
Child terms with annotated genes: intracellular sterol transport (3); intermembrane sterol transfer (8)
